GO term: protein O-linked glycosylation via galactose
Species: Bos taurus
Database: Gene Ontology annotations
Description: A glycoprotein biosynthetic process starting with the covalent linkage of galactose via a beta-glycosidic bond to the oxygen atom of the hydroxyl group of a hydroxyproline, a hydroxylysine, a serine or a threonine in a protein, which can be further elongated with the sequential addition of sugar units resulting in the formation of a protein O-linked glycan. Hydroxylysine modification occurs in the endoplasmic reticulum and is predominantly found in collagen. Hydroxyproline modification occurs in the Golgi and is found only in plant proteins.
Identifier: GO:0180062
Parent terms: is a protein O-linked glycosylation
Aspect: biological process
Evidence codes: IEA electronic annotation

Genes annotated directly (2):
- COLGALT1 (collagen beta(1-O)galactosyltransferase 1): involved in, IEA
- PLOD3 (procollagen-lysine,2-oxoglutarate 5-dioxygenase 3): involved in, IEA
